Alpers-Huttenlocher syndrome
Homo sapiens, Alliance of Genome Resources disease annotations

A mitochondrial DNA depletion syndrome that is characterized by a clinical triad of psychomotor retardation, intractable epilepsy, and liver failure in infants and young children, and has material basis in autosomal recessive inheritance of homozygous or compound heterozygous mutation in the nuclear gene encoding mitochondrial DNA polymerase gamma (POLG) on chromosome 15q26.

Identifier: DOID:0080122
Synonyms: Alper's disease; Alper's syndrome; Alper disease; Alpers' disease or gray-matter degeneration; Alpers diffuse degeneration of cerebral gray matter with hepatic cirrhosis; Alpers disease
Parent terms: is a autosomal recessive disease; is a mitochondrial DNA depletion syndrome; is a cerebral degeneration; is a liver cirrhosis; is a mitochondrial encephalomyopathy; is a Demyelinating Autoimmune Diseases, CNS
Evidence codes: IAGP association of genotype and phenotype; IEA electronic annotation; IEP expression pattern

Associated genes (2):
- POLG (DNA polymerase gamma, catalytic subunit): implicated, IAGP PMID:20142534; IAGP PMID:22237560; IAGP PMID:16896309; 2 more | implicated via orthology, IEA based on Polg (Rno); IEA based on MIP1 (Sce), PolG1 (Dme)
- AQP4 (aquaporin 4): marker, IEP PMID:20680636
